Therapeutic Target Database, successful target

Drugs by highest clinical status
Approved: Daridorexant
Patented: 1,2-diamino cyclopentane-based derivative 28 (antagonist)

Function: Moderately selective excitatory receptor for orexin-A and, with a lower affinity, for orexin-B neuropeptide. Seems to be exclusively coupled to the G(q) subclass of heteromeric G proteins, which activates the phospholipase C mediated signaling cascade.
Synonyms: Hypocretin receptor
Target: Orexin receptor (HCRTR)
